viability: decreased (cisplatin)
Saccharomyces cerevisiae S288C, Saccharomyces Genome Database phenotype annotations

Parent terms: is a viability: decreased

Genes whose perturbation gives this phenotype (4):
- AAC3 (ADP/ATP carrier protein AAC3): null, classical genetics, clonogenic survival, the ratio of the number of CFUs after CDDP treatment in null cells vs parental  PMID:22918244
- MIR1 (Mir1p): null, classical genetics, clonogenic survival, the ratio of the number of CFUs after CDDP treatment in null cells vs parental  PMID:22918244
- RIM13 (Rim13p): null, classical genetics, clonogenic survival, the ratio of the number of CFUs after CDDP treatment in null cells vs parental  PMID:22918244
- TDH1 (glyceraldehyde-3-phosphate dehydrogenase (phosphorylating) TDH1): null, classical genetics, clonogenic survival, the ratio of the number of CFUs after CDDP treatment in null cells vs parental  PMID:22918244
